Gene-disease associations from all sources, text mining included, DisGeNET
Organism: Homo sapiens

Aase syndrome: RPS24, RPS19
Abdomen, Acute: SLC25A10, MEFV
Abdominal Abscess: TNF, ST11, UBAC1, BRD7
Abdominal Compartment Syndrome: CXCL8, NEO1
Abdominal Cramps: DYM
Abdominal aortic atherosclerosis: MSTN, ITGB3
Abdominal cocoon: SMUG1
Abdominal colic: ALAD, PPOX
Abdominal discomfort: CNR1, LYZ, LAT2
Abdominal mass: INHBA, KIF1B
Abdominal pain in children: CRP, NPSR1
Abdominal situs ambiguus: GDF1
Abdominal stoma: MS
Abdominal tenderness: ALB, CRP
Abdominal tuberculosis: CRP, IFNG
Abdominal wall infection: COPD
Aberrant melanosome maturation: AP3B1
Abiotrophy: MUTYH
Abnormal B cell count: RAG1, RAG2
Abnormal B cell morphology: TBX2
Abnormal B-type natriuretic peptide level: SDHD
Abnormal CD4:CD8 ratio: CIITA, PGM3, RFX5, RFXAP, RFXANK
Abnormal Deep Tendon Reflex: ABAT, CHRNB2, PMP22, ATXN7, TTPA
Abnormal Descemet membrane morphology: CYP1B1, PTCH1
Abnormal T cell count: RAG1, RAG2
Abnormal activity of mitochondrial respiratory chain: TRMT5
Abnormal aggressive, impulsive or violent behavior: BPTF, NAGLU
Abnormal albumin level: TET2
Abnormal alpha granule content: RUNX1
Abnormal amplitude of pattern reversal visual evoked potentials: OPA1
Abnormal aortic valve physiology: ATP8, COX1, COX2, COX3
Abnormal apolipoprotein level: ATP6V1A, ATP6V1E1, ATP6V0A2
Abnormal axonemal organization of respiratory motile cilia: CCDC40, ARMC2, CCDC39
Abnormal basophil morphology: ABL1, BCR, RUNX1
Abnormal best corrected visual acuity test: PAX6, TUBB3
Abnormal biliary tract morphology: GCGR, GUCY2C, NPHP3
Abnormal bone ossification: FGFR1, EXOC6B, B3GALT6
Abnormal bowel sounds: CAV1, CCR6, CCN2, HLA-DRB1, IRF5
Abnormal brain choline level by MRS: PDHA1
Abnormal brain lactate level by MRS: CTNNB1, COG8
